# vacuole fusion, non-autophagic

Organism: Nakaseomyces glabratus CBS 138
Source: Gene Ontology annotations
Aspect: biological process
Evidence codes: IEA electronic annotation

The fusion of two vacuole membranes to form a single vacuole.

Genes annotated directly (3):
- CAGL0C02453g: acts upstream of or within, IEA
- CAGL0E02607g: acts upstream of or within, IEA
- VPS1 (dynamin-like GTPase VPS1): acts upstream of or within, IEA

Identifier: GO:0042144
Synonyms: homotypic vacuole fusion; homotypic vacuole fusion (non-autophagic); homotypic vacuole fusion, non-autophagic; vacuole fusion (non-autophagic)
Parent terms: is a vacuole fusion
